Organism: Rattus norvegicus
Source: Gene Ontology annotations
Aspect: biological process
Evidence codes: IBA biological aspect of ancestor; IEA electronic annotation; ISO sequence orthology; ISS sequence or structural similarity

Genes annotated directly (4):
- Akna (AT-hook transcription factor): involved in, IBA; IEA; ISO
- Ckap2l (cytoskeleton associated protein 2-like): acts upstream of or within, ISO
- Numb (NUMB, endocytic adaptor protein): involved in, ISO
- Numbl (NUMB-like, endocytic adaptor protein): involved in, ISS; IEA; ISO

GO term: neuroblast division in subventricular zone
The division of neuroblasts in the subventricular zone of the forebrain. The interneuron precursors that these cells give rise to include adult olfactory bulb interneurons and migrate tangentially.
Identifier: GO:0021849
Parent terms: is a neuroblast division; part of cell proliferation in forebrain
